Colletotrichum trifolii: curated Gene Ontology annotations
Source: UniProt-GOA
Evidence codes: ISS sequence or structural similarity

GTPase activity (molecular function, GO:0003924)
- RAS (Ras-like protein): enables, ISS
